Compound: prometon
Species: Homo sapiens
Database: DSigDB
Evidence: PubChem bioassay activity

Targets (1):
- UCHL5 (ubiquitin C-terminal hydrolase L5)
